Disease: Diabetic foot infection
Species: Homo sapiens
Database: DisGeNET, all sources
UMLS: C0744130
Class: Disease or Syndrome

Score below 0.1, mostly text-mined (6):
- CRP (C-reactive protein)
- SLC9A6 (solute carrier family 9 member A6)
- PTX3 (pentraxin 3)
- TLR1 (toll like receptor 1)
- TLR6 (toll like receptor 6)
- TIRAP (TIR domain containing adaptor protein)
